# TMPRSS2

Organism: Homo sapiens
Source: miEAA, NPInter mature

microRNAs (21):
- hsa-miR-140-3p
- hsa-miR-181a-3p
- hsa-miR-181b-5p
- hsa-miR-181c-3p
- hsa-miR-181d-5p
- hsa-miR-182-3p
- hsa-miR-183-3p
- hsa-miR-3202
- hsa-miR-331-3p
- hsa-miR-4262
- hsa-miR-432-3p
- hsa-miR-4458
- hsa-miR-4500
- hsa-miR-494-3p
- hsa-miR-495-3p
- hsa-miR-520g-3p
- hsa-miR-520h
- hsa-miR-582-3p
- hsa-miR-665
- hsa-miR-890
- hsa-miR-98-5p
